Gene list: Pulsatile Tinnitus
Species: Homo sapiens
Database: Enrichr library GeDiPNet 2023
Set type: genes associated with a disease
Resource: http://gedipnet.bicnirrh.res.in/

Genes (16):
SDHA, SDHB, NR4A2, SDHD, TMEM127, MDH2, SDHC, VHL, RET, DLST, IFNA2, FH, SDHAF2, SLC25A11, MAX, KIF1B
